# phosphate ion homeostasis

Organism: Danio rerio
Source: Gene Ontology annotations
Aspect: biological process
Evidence codes: IMP mutant phenotype; ISS sequence or structural similarity

Any process involved in the maintenance of an internal steady state of phosphate ions within an organism or cell.

Genes annotated directly (4):
- entpd5a (ectonucleoside triphosphate diphosphohydrolase 5a): acts upstream of or within, IMP PMID:23236130
- slc17a6a (solute carrier family 17 member 6a): involved in, ISS
- slc17a6b (solute carrier family 17 member 6b): involved in, ISS
- slc17a8 (solute carrier family 17 member 8): involved in, ISS

Further genes annotated to more specific terms (3):
slc34a1a xpr1b slc34a1b

Identifier: GO:0055062
Synonyms: Pi homeostasis
Parent terms: is a inorganic ion homeostasis
Child terms with annotated genes: intracellular phosphate ion homeostasis (3)
